Homocysteine Degradation
Mus musculus, SMPDB, Enrichment Map gene sets

Identifier: SMP0000455
Note: members projected from human orthologs

Genes (2):
Cbs, Cth
